# GO0009083 branched chain family amino acid catabolic process

Organism: Homo sapiens
Source: miEAA, miRWalk GO mature

microRNAs (35):
hsa-miR-215-5p, hsa-miR-99a-5p, hsa-miR-320e, hsa-miR-769-5p, hsa-miR-92a-3p, hsa-miR-484, hsa-miR-1-3p, hsa-miR-124-3p, hsa-miR-877-3p, hsa-miR-34a-5p, hsa-miR-324-5p, hsa-miR-21-5p, hsa-miR-29c-3p, hsa-miR-103a-3p, hsa-let-7e-5p, hsa-miR-23b-3p, hsa-miR-503-5p, hsa-let-7a-5p, hsa-let-7b-5p, hsa-miR-615-3p, hsa-miR-196b-5p, hsa-miR-320a-3p, hsa-miR-10a-5p, hsa-miR-26b-5p, hsa-miR-16-5p,
hsa-miR-92b-3p, hsa-miR-183-5p, hsa-miR-193b-3p, hsa-miR-32-5p, hsa-miR-192-5p, hsa-miR-125b-5p, hsa-miR-1260b, hsa-miR-7-5p, hsa-miR-9-5p, hsa-miR-155-5p
